microRNA set: secondary palate development (GO:0062009)
Species: Mus musculus
Database: miEAA, GO Annotations indirect mature

microRNAs (71):
- mmu-miR-669j
- mmu-miR-24-3p
- mmu-miR-140-5p
- mmu-miR-340-5p
- mmu-miR-362-3p
- mmu-miR-466f-3p
- mmu-miR-27a-3p
- mmu-miR-27b-3p
- mmu-miR-21a-5p
- mmu-miR-181a-5p
- mmu-miR-410-3p
- mmu-miR-675-3p
- mmu-miR-344d-3p
- mmu-miR-141-3p
- mmu-miR-497b
- mmu-miR-140-3p
- mmu-miR-3095-3p
- mmu-miR-335-3p
- mmu-miR-31-5p
- mmu-miR-467f
- mmu-miR-26a-5p
- mmu-miR-23b-3p
- mmu-miR-126a-5p
- mmu-miR-196a-5p
- mmu-miR-199a-5p
- mmu-miR-2136
- mmu-miR-23a-3p
- mmu-miR-18a-5p
- mmu-miR-1199-5p
- mmu-miR-18b-5p
- mmu-miR-1192
- mmu-miR-146a-5p
- mmu-miR-146b-5p
- mmu-miR-669h-3p
- mmu-miR-425-5p
- mmu-miR-466k
- mmu-miR-16-5p
- mmu-miR-511-3p
- mmu-miR-142a-5p
- mmu-miR-196b-5p
- mmu-miR-30e-5p
- mmu-miR-495-3p
- mmu-miR-329-3p
- mmu-miR-758-3p
- mmu-miR-370-3p
- mmu-miR-378a-3p
- mmu-let-7b-5p
- mmu-miR-15a-5p
- mmu-miR-3069-3p
- mmu-miR-297a-5p
- mmu-miR-122-5p
- mmu-miR-448-3p
- mmu-miR-669k-3p
- mmu-miR-154-5p
- mmu-miR-374b-5p
- mmu-miR-466l-5p
- mmu-miR-369-3p
- mmu-miR-541-5p
- mmu-miR-669c-3p
- mmu-miR-26b-5p
- mmu-miR-669i
- mmu-miR-324-3p
- mmu-miR-466d-5p
- mmu-miR-9-5p
- mmu-miR-145a-5p
- mmu-miR-344e-3p
- mmu-miR-466q
- mmu-miR-466i-5p
- mmu-miR-29b-3p
- mmu-miR-200a-3p
- mmu-miR-449a-5p
